cytosol (part 1 of 2)
Homo sapiens, Harmonizome dataset COMPARTMENTS Experimental Protein Localization Evidence Scores

The part of the cytoplasm that does not contain organelles but which does contain other particulate matter, such as protein complexes. (Gene Ontology, GO_0005829)

Set type: cellular component
Association: protein-cellular component associations by integrating evidence from experimental studies
Measurement: association by data aggregation

Genes (3349):
MAP1B, BTF3, G3BP2, CARS1, PABPC4, SERBP1, USP10, FXR1, NUDC, CALB2, PDCL3, NCAPH, CAST, GCN1, KIF11, PSMF1, CACYBP, ZC3H15, LGALS1, S100A6, EIF4G2, EIF4G1, APOA4, CCN4, RNH1,
ST13, CRYAB, CNTN5, NLRP14, DLGAP5, CAMKK2, CAMKK1, DLEC1, ALPL, PSMB3, LIF, MTARC2, PDSS2, FKBP14, MAP1S, TGS1, G3BP1, CNRIP1, PPP1R13B, JPT2, OPTN, SERPINB5, RIPK2, PDCL, BEX3,
SPDL1, KYAT1, MMAA, ALG5, RDM1, CFAP157, LGMN, APEH, STOM, PSMD10, EXOSC10, THRA, FMR1, CALCOCO1, CALCOCO2, SOS1, GNMT, YBX1, YBX3, FRYL, CTSF, PDPR, GLUL, NFKBIE, USP14,
FXR2, INTS10, YWHAE, BCORL1, RUSC1, CAMSAP1, LSMEM1, RRM1, TXNL1, DCTN6, KCMF1, RNASEH2A, MAP4, DAAM1, AARS1, RELA, ZNF598, GLO1, GFER, KIAA0753, SEC14L5, IL18, LTA4H, AKR1B1, MAPK6,
DDHD2, CSRNP2, RPS25, RPS20, RPS21, CAGE1, CDKN3, CIAO2B, WDR1, CKAP5, PCMT1, SH2D4A, PHAF1, FASN, GART, GARS1, AKNAD1, ABTB1, GLT1D1, HMGCS1, RPL9, RARS1, PTGES3, C3orf18, TIGD1,
TIGD7, EPRS1, CNKSR1, CACTIN, AHR, LAPTM4A, KLHL7, UBQLN2, FLNA, PSMD8, PSMD4, ATP2C1, NMT1, PLAA, RNF111, CDR2L, VIL1, GALK1, GNA12, LRRC46, CHMP2B, RNF19B, CCDC6, ZNHIT6, MAGEA11,
CLPB, KCNC2, LYSMD3, KPNA5, PPP2R1B, HSPB1, PDCD5, KARS1, CFAP95, BAG2, BAG3, AK1, TBCB, LRRFIP1, IPO5, FUT8, SFN, TNRC18, PIN1, ZC3H4, LCP1, PKM, CEP170, NCAPG, MIS18A,
CD81, HARS2, CACNA2D3, GRAP2, NDUFAF1, DNAJB4, EVC, PSMA5, SYNRG, LRIG3, TEX35, GSTP1, FAM114A2, AHSA1, TGM2, EIF3I, EIF3E, PPP1R37, INPP5J, ANXA1, ANXA3, PYGL, SLC19A2, ZC3HAV1L, MMP15,
CDAN1, TSC1, AMACR, UCHL1, FLNB, TXN, EPS15, LPP, CRELD1, IGF2BP2, NSFL1C, R3HCC1, ASMTL, UPF3B, SESN2, AFP, PRDX4, TSC2, EXOC7, SSH3, SPAG9, TMEM132C, HARBI1, ZNF263, RAD51,
MPP3, SPTB, VPS50, MAP2K4, GYS1, IKZF3, THSD1, DPYSL2, TMC3, CFLAR, RSPH3, LARP4B, VCP, DGLUCY, CTPS1, TTC1, ERC1, CDK16, TBC1D4, UBE2I, LARP1, LARP4, LMLN, S100A2, LGI3,
BRCA2, POLQ, MAGED1, MAGED2, TRIM46, HMGN3, KCNE5, NQO1, IGF2BP3, TDRKH, PER3, FSCN1, ASCC3, TACC1, TACC3, RPL26L1, RPL35, RPL30, GPI, SENP2, NAA16, NAA10, UBE2C, EIF5, ANKRD34A,
PRMT2IP, FBLN1, ZNF185, BORCS5, FLII, ARHGAP11A, CCT8, DOCK3, EIF5A, DRAP1, RCCD1, RPLP1, ABCF2, LRCH3, GARIN2, SHC2, MARCHF7, ZNF800, GSTM3, MRPL50, NF2, ATXN2, KPTN, NIBAN2, CCNB1,
DDO, CASP8, AKT3, HROB, PDLIM3, PPFIA1, HGS, RPAP3, HOMER3, ATXN2L, PRMT5, THAP11, FLYWCH1, ADA, PLCG1, SLC46A1, PASK, SLC26A8, BNIP3, EGFR, ADAMTS1, ARHGEF1, MAPRE1, RNF216, ENAH,
YARS1, ALDH4A1, LAX1, ZCCHC7, TUT7, RENBP, AKT1S1, PLEC, NR3C1, MVP, STAU2, LDHB, DNM1L, AIP, LRGUK, XPNPEP1, EIF2B3, SWT1, CRYZ, DNAJC2, CDK5RAP3, ARHGDIA, TANC2, SHC1, AHNAK,
DIPK1A, AAK1, DNAI1, HINT1, MOSPD3, HDX, ARFGAP1, TXLNG, PPP2R5E, OAS3, RPS10, RPS14, GAPVD1, DMPK, RC3H1, WDR31, CCDC15, IRF9, BID, PPP1R42, PARK7, CSDE1, COL1A1, HSP90AB1, TAB3,
TAB1, ANKIB1, AMPH, ICE2, PRKCA, RPL14, TOMM34, RPL10, RPL19, PI4K2B, ZNF23, CAPRIN1, SLC9A5, CREB3L1, DUS2, IWS1, MARS1, CNOT3, CCDC124, GSR, PABPC1, AP3B2, NFKBIA, IL1R2, GPR132,
HAL, RAI14, LTV1, COASY, CARMIL1, STRN3, GPSM2, ANAPC16, CSK, TYW3, HSP90AA1, RAB3C, PDCD6IP, HSPA6, HSPA5, CEP89, SRPK1, SRPK2, TMEM44, GCA, PRPF40B, RPS6, RPS8, RPL24, RPL26,
ATG7, LPIN2, CFAP119, RGP1, UFL1, CNP, AHNAK2, OTUD5, OTUD3, SPRY3, STUB1, CAPN1, PRRC2C, CDV3, FKBP4, FKBP3, BEND3, SUDS3, PI4KB, OXSR1, SND1, RPL10L, USP2, PSPH, MYO5C,
KNOP1, STAT1, ALDOA, ZNF70, SPATS2, TCOF1, ITGA5, ITGA7, UFSP2, ITGAX, ITGAV, SLC36A4, CRTAP, SRBD1, OPA3, AAAS, AAGAB, PRKAR2B, ITGA2B, PHACTR4, PHACTR2, SPG21, GSDMA, FBXL14, OIP5,
PTPN12, TRAPPC6B, FOXS1, CHMP7, CHMP5, CIP2A, LRRC20, LPCAT4, LPCAT1, TAGLN, CCDC174, CCDC175, BBOF1, RAB3GAP2, RAB3GAP1, KDM1A, BTG1, SRD5A3, FHOD1, PSMB4, TRIML2, SH3KBP1, SNAP91, PIMREG, CIBAR1,
SYCE1, TP53I3, RALBP1, ZNF830, SLC17A5, ITCH, COBLL1, ST7, IFT81, PPP3CA, TTC24, TTC27, TTC23, ENO3, OBSCN, SRRD, SORBS3, ODC1, FKBP15, FKBP11, FBXO11, RADX, RMI2, CCP110, SDR42E1,
ALOX12B, EPB41L5, ACSS2, GSDME, LRRN1, PCNA, PCNT, DKK1, C14orf119, DNPH1, DENND2D, NGLY1, ANKS1A, ADAM17, U2AF1L4, NDEL1, FAM151B, CDC34, CDC37, PGLS, DYNC1I2, SKA3, SKA2, PPP1R13L, PYY,
LAMB1, LAMB3, LAMB2, MPHOSPH9, MPHOSPH8, MPHOSPH6, ASTN2, MGA, ADSS2, SAMD4A, SAMD4B, ZW10, RSRC2, ARHGAP40, CDC42EP3, CDC42EP2, CDC42EP1, ABI1, TESC, IL24, ADCY9, CLBA1, XRCC1, MEIS2, ADCY10,
BHMT, ACACB, LHPP, BCL3, NPEPL1, CLMN, MTM1, SERPINB8, SERPINB1, SERPINB3, ELP5, ELP2, SPRYD4, SPRYD7, KLHDC1, HDDC3, SPATA12, C11ORF48, KCNJ5-AS1, ZNF213, RIN2, ZNRD2, ACTN4, ABLIM1, ARB2A,
GSTZ1, SPART, NAPEPLD, CRYZL1, TMEM258, TSPAN14, TSPAN15, TMUB1, SYNCRIP, PDXK, KLHL18, SLK, MEAF6, NOTCH3, DYNLT2B, RAPGEF1, RAPGEF3, SNRPD3, SNRPD2, NMBR, IFT46, PIERCE1, MARK4, IGBP1, TPD52L2,
TPD52L1, EFCAB11, EFCAB13, EFCAB14, WDR13, WDR12, USP9X, SPMIP3, KCTD10, H6PD, CHMP6, EEIG2, EEIG1, CFAP418, SSRP1, GPC2, GPC5, ALDH3A1, ATXN3L, MYO19, ANAPC7, PSMD14, PSMD13, PSMD12, NMI,
MOB2, CHPF, DHX29, DENND10, RAB27B, CYP2D6, TRIM8, TRIM5, TRIM7, CCDC171, SKIL, CYTH3, DPH3, SPAST, PAH, ARCN1, CEP128, EIF4EBP1, INTS11, RILPL1, RILPL2, C16orf46, LYPD5, RGS5, IFI30,
FAT3, AKR7A2, MARCHF10, H1-4, SOS2, CAB39, BCL2L14, BCL2L13, BCL2L12, BLOC1S6, SLC38A5, SLC38A7, NCOA3, ERG, ERH, RTL5, DEXI, IDI1, UBXN11, FCHSD1, HIGD2B, MESD, OSTM1, FANCG, ADGRD1,
CIAO3, LIAS, CDPF1, WWP1, CTSH, CTSV, UBA5, UBA3, UBA1, PWP2, PHF20, GPR61, RPAP2, SDS, POGZ, BLTP2, PDGFC, VAV1, PYGO1, USP6NL, USP11, USP15, USP18, INPP1, UBAC2,
UBAC1, KLC4, CHCHD5, ZNF516, HNMT, TMTC2, TSPYL2, VWF, FOXP4, STRAP, UBL4A, SIGLEC10, KIFC2, PLPBP, YWHAB, YWHAG, FCRLB, CHST10, ROCK2, LRRC7, PLD2, RRP8, DOCK1, ACSBG2, TNFRSF12A,
PPIG, PPID, PPIB, PTHLH, THEMIS2, PIR, ANKRD52, ANKRD50, KBTBD4, ARL3, ARL2, ARL6, RRM2, TSR3, TSR2, PIDD1, RWDD2A, SLC4A7, SLC4A2, DCTN2, DCTN3, KNTC1, BROX, IGSF3, ITGB2,
ITGB7, ITGB8, SLC37A1, KCNA10, MAP3K20, SPTY2D1, TCTA, CLYBL, AHI1, ABCB1, GADD45B, ZNF276, HERC3, HERC6, PRR33, SHFL, OSBP2, LRP4, MAP2, MAP7, SERPINI1, C6orf132, ANKMY1, ANKMY2, MYCBP2,
TBX2, EED, MAPKAPK5, SAMD9, LRRC14, LRRC10, CCDC106, AFG2A, NTMT2, PPHLN1, TRAPPC8, TRAPPC3, TRAPPC4, WDCP, FOXM1, FAHD1, NADSYN1, CDCA2, CDCA7, CDCA8, SPRED1, SPRED2, RELB, KLK5, COPS8,
ZNF599, FAM135A, FBXL20, SSB, TSEN54, GALNS, TTC17, EPGN, SLC31A2, DALRD3, INF2, PROK1, PTDSS2, ZEB1, FBXO45, FBXO43, SFRP5, KIAA1217, COL6A1, WBP1, TCEAL9, KLK10, PCM1, LRRK1, SNCG,
SNCB, RNF126, RNF125, RTRAF, GPN3, NFKB1, NFKB2, PDZRN3, DDX24, TWSG1, P2RX4, HSPBP1, RMDN2, DENND1C, DENND1B, DENND1A, DIS3, BAP1, TUT4, RTL4, PTGR1, IFRD1, BPNT2, CHKB, MRI1,
MAPK1IP1L, DST, DSE, PDAP1, SLC22A23, ZNF81, SCARF2, DOCK2, NFATC4, CYP26B1, VPS53, SNW1, CDKN2AIP, SH3GLB1, TEKT2, SEC14L1, KRT6B, IL13, IL15, EFHD2, MS4A8, DNTT, ZNF146, SOD1, PKIG,
NIT2, TYSND1, KANSL1L, LIAT1, NUP153, THNSL1, SYNPO, ALMS1, MBTD1, SYAP1, HSCB, CCDC181, P2RY11, BUB1, OGT, TMEM134, C19orf44, FCHO1, PNPO, LIMCH1, CLDND1, RIC8B, PHF2, RPS26, RPS24,
RPS23, RPS28, RPS29, ATRX, CHMP1A, PREP, ENTPD5, TNFRSF10A, PROCR, STAMBP, CGB8, CGB7, CGB2, USF3, EMP2, TMSB4X, SVBP, CCDC22, CCDC24, KCTD21, APBB3, WDR7, WDR6, WDR4, DIAPH3,
SNX33, HSD17B1, PEBP1, CEP192, TNFRSF21, PROSER2, HTATIP2, SLX4IP, SLC29A1, GNL3L, CBX7, CBX4, DNAJC15, SHOC2, ERCC1, ERCC2, MRPS15, MRPS10, PRIMPOL, THOP1, CLEC4G, CLEC4E, SSR3, CTTNBP2NL, B9D1,
PAGE1, RPP25L, PLAAT1, CKAP4, NEGR1, AFAP1L1, SLAIN2, CPA4, BAIAP2L1, PLGRKT, TADA1, SRP54, KDM8, SRA1, SPATA7, SPATA6, CTBP2, MFSD11, MFSD12, SIGIRR, FAM20C, AGGF1, ARL2BP, SERINC1, AJM1,
KXD1, CIPC, RPS6KB1, TRADD, RPS6KB2, DCAF7, POLR3F, POLR3G, POLR3K, MTPAP, CDK11A, SCRN3, SCRN1, TMEM205, DVL2, DVL3, EEF1D, IL20RA, RPL8, RPL4, RPL5, RPL3, UGT8, ZNF622, APAF1,
BRWD3, ACVR1, HOOK2, HOOK3, ZSCAN12, WDR41, MKRN1, ACO1, MKRN3, MKRN2, C1orf159, CFAP107, KIF21A, PRKD1, PRKD3, KLF5, KLF9, MCTS1, REST, SFSWAP, POU1F1, ADNP2, ZNF540, ZNF543, MAP3K19,
ZNF549, VPS29, NMT2, PHGDH, CEP15, TIGD4, KIAA1958, AMOTL1, DNAJC13, DNAJC11, DNAJC18, EDF1, SCML2, EME1, METRN, HARS1, RNFT1, ELOF1, MFHAS1, DGCR8, ZNF786, SMIM20, RHOT2, UBE3C, UBE3A,
MTFR1, MTFR2, GLOD4, GCH1, TBC1D16, TBC1D15, AUTS2, ELP1, MXI1, SCFD1, MEN1, OTUD7A, TTI2, QNG1, ESYT2, EVA1B, LAYN, GPBP1, MAT2A, KNL1, COPS9, KLRB1, GUCY1B1, AAMDC, RACK1,
FHL1, PAWR, TYMSOS, KCNS3, ARHGAP42, DARS1, GLRX3, PIH1D2, PIH1D1, S100A13, S100A16, MAMDC4, SYNE1, UBQLN1, ULK4, TNR, SV2A, GRB14, HEATR5B, EFCAB7, PSMD5, PSMD3, SPIRE1, DKK3, SPIRE2,
CEP350, TCEANC, RAD54L2, HDAC5, HDAC7, TMEM161A, CST6, CSTA, CEBPE, CRNN, TOMM40, EPB41L4B, CERS6, CERS3, TFB2M, PRDM4, IKBKG, ZFAND2B, MAN2A1, SYN1, DDX60, MALT1, EDN2, UBE2L6, PREX1,
NOL4L, STON2, RGS14, SAMTOR, TTLL12, PLAU, B2M, NSL1, TIPRL, SMAD7, GOLPH3L, SMAD1, CUEDC1, CUEDC2, CNPY3, APC, TARS2, CLIC4, CLIC3, ZNF7, ZNF2, ZNF8, SBDS, NSUN5, BRD4,
ZSCAN9, ZSCAN2, DNAJB14, VILL, ATOSA, ATOSB, CFAP36, ASAP1, ASAP2, CSNK1G2, TM2D3, RSBN1, ARHGAP23, ARHGAP22, ARHGAP26, ARHGAP29, IL4R, DYNC1LI1, EFHC1, PKD2, KCNK6, SH3BGR, VWDE, MFGE8, DAZL,
MAU2, UBFD1, BIN1, TFG, LRRC42, LRRC47, FNDC9, DRC12, PCED1A, CNTROB, MANSC1, ATP6V0A4, ATP6V0A1, ATP6V0A2, NANS, LMNA, SPG11, MARCKS, TMEM109, STAT6, COIL, CCM2, KRT2, KRT7, DACT2,
TMCC3, TFAP2A, CRABP2, RPA1, CHMP2A, RREB1, CFAP410, GP1BA, ALDH18A1, GLB1, PYCARD, YAF2, EIF5A2, UBE2D4, UBE2D2, UBE2D1, EDNRA, EDNRB, APOB, APOO, VCF1, CCDC50, CCDC57, NUFIP2, FBXO34,
FBXO38, MBOAT2, ALAS1, KIAA0513, CDCA7L, APBA2, MORC2, GPATCH2L, TTBK2, HYLS1, DFFA, TRIP6, NEK2, DHPS, CCDC8, STBD1, STAB2, TRMT2A, AURKA, ACADVL, CHN1, SKAP2, SKAP1, ZHX2, PHOSPHO2,
STK11IP, NFS1, DEK, GBA2, DMAC2L, ATP5PD, MET, DTWD2, CPD, KRT18, ZFP69B, SPATS2L, MEPCE, PLA2G4A, CMTM6, NDUFA12, DIABLO, SMYD4, MTO1, LYSMD4, OMG, HSF1, KPNA6, KPNA3, KPNA2,
KPNA1, B4GALT3, SULT2B1, MTCL2, DOHH, CHAC2, ZMYND10, KRTAP25-1, PBXIP1, LIG4, NAV3, MRM3, BARHL2, ZKSCAN8, SLC68A1, TMEM187, TAF6, TAF4, HMOX2, FNIP2, PRUNE1, RIOX2, HDLBP, ARFGEF1, ARFGEF2,
ITPRID2, MACO1, ZNF670, SNN, ACLY, LSR, LSS, PRSS54, FOXO1, DHRS7B, EIF4E2, WDR70, WDR77, PRPF3, PCF11, ZFP64, CZIB, CALML5, PDGFRB, RELCH, NDOR1, AGRN, RUFY1, RUFY3, TRIM25,
TRIM21, ATXN10, RAP1GAP2, ECM1, NAP1L5, ABHD5, TWF1, AKAP11, AGO4, FAM120B, FAM120A, MAPK12, ASH1L, PICK1, LPXN, NUP43, PTPA, C1RL, WDFY3, ANKRD37, ANKRD39, AK9, TBCC, EXOSC7, EXOSC4,
SKP2, SKP1, IFI16, TFIP11, SUN3, C5AR1, CARD8, CARD6, ADIRF, AHCY, PARN, DDX6, DDX1, IPO4, STOX1, GABPB2, PAQR7, DUS4L, JPH4, TYK2, PAPPA, LDAH, CEP70, TANK, SMG9,
ARMCX6, ARMCX5, ARMCX3, VPS9D1, PAFAH1B2, STARD13, STARD9, BLVRB, TBCEL, PUS1, PUS3, NOP58, ETS1, CHRM1, GLRX, MMP9, MMP2, TRAPPC2L, USP38, USP31, SHMT1, PPFIBP1, SAAL1, BLTP3A, UBAP2L,
REV1, CTNND1, QSER1, SMOX, NPAS3, NPAS2, AP4E1, SNRNP40, C18orf54, CCDC28A, FSTL5, FSTL1, GSK3A, MSTO1, AKR1A1, RNF220, FGF13, DAZAP1, APRT, LACTB, PUM2, ZC3H3, CIAO2A, ERAL1, APOL6,
APOL2, APOL1, RPP14, URGCP, XYLT2, PDE5A, COMTD1, MXD1, ASL, CIAO1, PARP4, TRPM2, BCAS4, ZBED5, GALNT11, LIMK1, KIAA0825, PIK3R3, RBKS, NCAM1, CGN, SLC71A2, REEP4, ARL6IP6, FER,
SEC31A, LONP1, SQLE, SYTL5, SYTL4, SYTL2, MTRR, IL10RB, ECD, IPPK, CELSR2, LRRC39, SVIL, FLCN, THEM6, PTPN1, PTPN4, C10orf90, AGBL5, AGBL3, EVI5L, AKAP8L, SLC7A6OS, ENKD1, AGPAT5,
OSTF1, UBR5, UBR4, CCNC, NCKAP5, NCKAP1, CDC25B, ZNF821, LRIG1, ZNF317, SMG7, SMG6, GRWD1, IFNE, GMIP, CAPZB, GLMN, TTC33, TTC31, SKIC3, TTC38, GEMIN8, GEMIN5, KRABD3, KIF18A,
KIF18B, EIF3J, EIF3M, EIF3A, EIF3B, UBTD1, TUBD1, SDSL, DNAJB9, DNAJB6, DIDO1, RNF145, RNF146, PPP1R3B, INPP5B, VPS37A, HOMEZ, CASK, ADAM23, TTF1, CBR3, ANXA4, MEST, SASS6, PYGB,
PMS2, NXF1, FAF1, PGM3, CDC20, LIN54, PPP1R12A, MAP3K21, KCTD3, BICRAL, PXN, ESF1, USPL1, UPF3A, UAP1L1, ZFYVE16, MMP16, MMP10, ZC2HC1A, MMACHC, TCN2, SCLT1, RIOK3, RIOK1, PFN1,
IL32, IL33, HMBOX1, ERAP1, RIGI, DDX51, DDX55, EGLN1, DNAH6, GPR17, FAAP100, C17orf75, GTF2A1, RPE, BPTF, SYMPK, SOX30, CDC14A, UCHL3, ZNF407, ZNF408, PPP6R2, PPP6R3, PPP6R1, FLNC,
SIAE, LANCL2, DCAF13, DCAF16, UROS, HMMR, RPRD2, KLHL20, PSMD9, GGH, C2CD2L, CDC23, SGMS1, PRC1, LMCD1, ZNF641, GTPBP10, ZNF394, ZNF395, ZNF397, POPDC3, SPIN4, IFT57, DDAH1, ARL4C,
GLE1, GALNT6, NLRP2, WDR26, KIF1B, KIF1C, ZFP30, PGGHG, SPATC1L, LAS1L, SLC25A24, COPB1, COPB2, CFAP299, HPF1, SNX17, SNX15, SNX14, SNX11, BOD1L1, MAP4K1, MAP4K5, EIF4EBP2, NUMB, PSAT1,
PXK, SPINT1, KHK, NXN, EPSTI1, OTX1, EEF1B2, BRAP, LCA5L, NELFA, GPRASP2, APOA1, XPO1, XPO5, XPO6, XPOT, GIT1, DBNDD2, DBNDD1, BMERB1, SLIT2, LYPD6, TBL2, PDE8B, MED8,
TCF4, PPP5C, MDN1, AMPD3, AMPD2, TET1, RUSF1, PRDX6, PRDX5, AXIN2, CSTB, CD38, R3HDM1, ACADS, SEC16A, ACADL, SUCO, ZC2HC1C, FAM199X, PLCE1, DEF8, GALT, GALE, ALDH1A3, CD22
